Organism: Drosophila melanogaster
Source: FlyBase phenotype annotations (phenotypic class, or the anatomical structure affected)

Genes whose perturbation gives this phenotype (3):
- ct (cut): ct<C145> (somatic clone) PMID:17276922; ct<db3> PMID:17276922
- Lim1 (LIM homeobox 1): Lim1<E4> PMID:17276922; Lim1<E9> PMID:17276922
- lola (longitudinals lacking): lola<e76> PMID:17634136

Phenotype: adult antennal lobe projection neuron DA1 vPN
Adult uniglomerular antennal lobe projection neuron from the ventral neuroblast (ALv1) lineage whose dendrites mainly innervate antennal lobe glomerulus DA1 (Jefferis et al., 2007; Bates et al., 2020). It projects via the mediolateral antennal lobe tract to reach the lateral horn directly (Jefferis et al., 2007). This neuron is GABAergic and there is around one per hemisphere ((Jefferis et al., 2007; Bates et al., 2020).
Identifier: FBbt:00067372
Synonyms: adult uniglomerular antennal lobe projection neuron vDA1; DA1 vPN; DA1_vPN
Parent terms: is a mediolateral antennal lobe tract projection neuron 1; is a adult antennal lobe projection neuron DA1; is a adult GABAergic neuron
